GO term: 9-cis-retinoic acid biosynthetic process
Species: Rattus norvegicus
Database: Gene Ontology annotations
Description: The chemical reactions and pathways resulting in the formation of 9-cis-retinoic acid, a metabolically active vitamin A derivative.
Identifier: GO:0042904
Synonyms: 9-cis-retinoic acid anabolism; 9-cis-retinoic acid biosynthesis; 9-cis-retinoic acid formation; 9-cis-retinoic acid synthesis
Parent terms: is a retinoic acid biosynthetic process; is a 9-cis-retinoic acid metabolic process
Aspect: biological process
Evidence codes: IBA biological aspect of ancestor; IDA direct assay; IEA electronic annotation; ISO sequence orthology; ISS sequence or structural similarity

Genes annotated directly (7):
- Dhrs9 (dehydrogenase/reductase 9): involved in, ISS; IBA; IEA; ISO
- Aldh1a3 (aldehyde dehydrogenase 1 family, member A3): involved in, IBA
- Aldh1a7 (aldehyde dehydrogenase family 1, subfamily A7): involved in, IBA
- Aldh1a1 (aldehyde dehydrogenase 1 family, member A1): acts upstream of or within, ISO | involved in, IBA
- Aldh8a1 (aldehyde dehydrogenase 8 family, member A1): acts upstream of or within, ISO
- Cyp1a1 (cytochrome P450, family 1, subfamily a, polypeptide 1): involved in, IDA PMID:8765131
- Aldh1a2 (aldehyde dehydrogenase 1 family, member A2): acts upstream of or within, ISO | involved in, IBA
